Organism: Homo sapiens
Source: Enrichr library BioPlex 2017
Set type: proteins that physically interact with the named protein or belong to its complex
Resource: http://bioplex.hms.harvard.edu/

Genes (12):
- ZNF446 (zinc finger protein 446)
- ZKSCAN3 (zinc finger with KRAB and SCAN domains 3)
- ZSCAN18 (zinc finger and SCAN domain containing 18)
- PGBD1 (piggyBac transposable element derived 1)
- ZNF445 (zinc finger protein 445)
- ZKSCAN8 (zinc finger with KRAB and SCAN domains 8)
- SCAND1 (SCAN domain containing 1)
- ZKSCAN4 (zinc finger with KRAB and SCAN domains 4)
- ZSCAN20 (zinc finger and SCAN domain containing 20)
- SCAND3 (SCAN domain containing 3)
- ZNF24 (zinc finger protein 24)
- ZNF174 (zinc finger protein 174)

Gene set: ZNF396
